microRNA set: mir-3200
Species: Homo sapiens
Database: miEAA, miRBase Family precursor

microRNAs (1):
hsa-mir-3200
